palmoplantar
Homo sapiens, Harmonizome dataset GeneRIF Biological Term Annotations

Set type: biological term
Association: gene-biological term associations from literature-supported statements describing functions of genes
Measurement: association by literature curation

Genes (30):
- SERPINB7 (serpin family B member 7)
- AAGAB (alpha and gamma adaptin binding protein)
- IL24 (interleukin 24)
- IL1RN (interleukin 1 receptor antagonist)
- KRT10 (keratin 10)
- DSG4 (desmoglein 4)
- DKK1 (dickkopf Wnt signaling pathway inhibitor 1)
- EDAR (ectodysplasin A receptor)
- IL17A (interleukin 17A)
- KRT9 (keratin 9)
- MMP3 (matrix metallopeptidase 3)
- SNAP29 (synaptosome associated protein 29)
- AQP5 (aquaporin 5)
- RSPO1 (R-spondin 1)
- SLC26A4 (solute carrier family 26 member 4)
- CTSC (cathepsin C)
- GJB2 (gap junction protein beta 2)
- IL19 (interleukin 19)
- WNT10A (Wnt family member 10A)
- IL20 (interleukin 20)
- KRT6A (keratin 6A)
- DSP (desmoplakin)
- COL14A1 (collagen type XIV alpha 1 chain)
- DSG1 (desmoglein 1)
- CHGA (chromogranin A)
- TP63 (tumor protein p63)
- KRT1 (keratin 1)
- ATG16L1 (autophagy related 16 like 1)
- KRT6C (keratin 6C)
- GJA1 (gap junction protein alpha 1)
